Organism: Rattus norvegicus
Source: Rat Genome Database disease ontology annotations
Evidence codes: ISO sequence orthology

Genes annotated directly (2):
- Ap4b1 (adaptor related protein complex 4 subunit beta 1): ISO from OMIM; ISO from ClinVar PMID:17576681
- Washc5 (WASH complex subunit 5): ISO from ClinVar PMID:24065355

Disease: hereditary spastic paraplegia 47
A hereditary spastic paraplegia that has material basis in mutation in the AP4B1 gene on chromosome 1p13.
Identifier: DOID:0110799
Synonyms: AP4-RELATED INTELLECTUAL DISABILITY AND SPASTIC PARAPLEGIA; autosomal recessive spastic paraplegia 47; CPSQ5; spastic quadriplegic cerebral palsy 5; SPG47
Parent terms: is a autosomal recessive disease; is a spastic quadriplegic cerebral palsy; is a hereditary spastic paraplegia
